GO term: 11-cis retinal binding
Species: Danio rerio
Database: Gene Ontology annotations
Description: Binding to 11-cis retinal, an isomer of retinal that plays an important role in the visual process in most vertebrates. 11-cis retinal combines with opsin in the rods (scotopsin) to form rhodopsin or visual purple. Retinal is one of the three compounds that makes up vitamin A.
Identifier: GO:0005502
Synonyms: 11-cis retinaldehyde binding
Parent terms: is a retinal binding
Aspect: molecular function
Evidence codes: ISS sequence or structural similarity

Genes annotated directly (1):
- rho (rhodopsin): enables, ISS
